# long-chain fatty acid metabolic process (GO:0001676)

Organism: Danio rerio
Source: FishEnrichr library GO Biological Process 2018
Set type: genes annotated to a Gene Ontology biological process

Genes (9):
acadl, alox5a, asah2, cyp2y3, dagla, daglb, elovl5, elovl6, si:zfos-411a11
